Kinase: RAF1 (Raf-1 proto-oncogene, serine/threonine kinase)
Organism: Homo sapiens
Source: KEA3, PTMsigDB library
Content: substrates from PTMsigDB

Substrates (7):
PPP1R12A, EEF1A2, RAF1, MAP2K1, BAD, KLF10, MYC
